Organism: Candida albicans SC5314
Source: Gene Ontology annotations
Aspect: molecular function
Evidence codes: IMP mutant phenotype

Genes annotated directly (1):
- HMT1: enables, IMP PMID:17483287

GO term: protein-arginine omega-N asymmetric methyltransferase activity
Catalysis of the addition of a second methyl group to methylated peptidyl-arginine. Methylation is on the same terminal nitrogen (omega nitrogen) residue that was previously methylated, resulting in asymmetrical peptidyl-N(omega),N(omega)-dimethylated arginine residues.
Identifier: GO:0035242
Synonyms: protein arginine omega-N asymmetric methylase activity; protein arginine omega-N asymmetric methyltransferase activity
Parent terms: is a protein-arginine N-methyltransferase activity
